Organism: Homo sapiens
Source: Enrichr library PheWeb 2019
Set type: genes mapped to variants associated with a trait
Resource: http://pheweb.sph.umich.edu/

Genes (35):
- FAXC (failed axon connections homolog, metaxin like GST domain containing)
- CHRNA9 (cholinergic receptor nicotinic alpha 9 subunit)
- CFHR2 (complement factor H related 2)
- TCF4 (transcription factor 4)
- KRT36 (keratin 36)
- KRT35 (keratin 35)
- ZKSCAN2 (zinc finger with KRAB and SCAN domains 2)
- HTRA1 (HtrA serine peptidase 1)
- BPTF (bromodomain PHD finger transcription factor)
- GRM7 (glutamate metabotropic receptor 7)
- KPNA2 (karyopherin subunit alpha 2)
- ARFGEF2 (ARF guanine nucleotide exchange factor 2)
- HSDL1 (hydroxysteroid dehydrogenase like 1)
- CFHR5 (complement factor H related 5)
- GALNT2 (polypeptide N-acetylgalactosaminyltransferase 2)
- PTPRD (protein tyrosine phosphatase receptor type D)
- NRP1 (neuropilin 1)
- CFHR4 (complement factor H related 4)
- HAND2 (heart and neural crest derivatives expressed 2)
- PTPN9 (protein tyrosine phosphatase non-receptor type 9)
- C17orf58 (chromosome 17 open reading frame 58)
- GOLGA6D (golgin A6 family member D)
- FLNB (filamin B)
- MYT1 (myelin transcription factor 1)
- CFH (complement factor H)
- SIN3A (SIN3 transcription regulator family member A)
- ARMS2 (age-related maculopathy susceptibility 2)
- TSHZ2 (teashirt zinc finger homeobox 2)
- KCNB1 (potassium voltage-gated channel subfamily B member 1)
- DHX29 (DExH-box helicase 29)
- RIN1 (Ras and Rab interactor 1)
- RAB32 (RAB32, member RAS oncogene family)
- CNTNAP5 (contactin associated protein family member 5)
- ZFAND3 (zinc finger AN1-type containing 3)
- PLEKHA5 (pleckstrin homology domain containing A5)

Gene set: Macular degeneration (senile) of retina NOS
